# Kosztolanyi syndrome

Organism: Homo sapiens
Source: Enrichr library Rare Diseases AutoRIF ARCHS4 Predictions
Set type: genes associated with a disease
Resource: https://amp.pharm.mssm.edu/geneshot/

Genes (200):
A1BG ABCA8 ACSM2A ADAMTS7 ADGRA3 ADGRL2 AFDN AGO3 AKT3 AMER2 AMOTL1 ANK2 ANKRD50 APBB2 APC ARHGAP21 ARHGEF12 ARID1B ASAP2 ASAP3 ASB3 ATRX BCL11A BMPR1A BMPR2
CACNA2D1 CBX5 CDH2 CDH5 CDON CEP170 CFHR3 CHD7 CLASP1 CNN3 CNTNAP3B COL4A2 COL4A5 CTNND1 DCAKD DCHS1 DENND2B DMPK DNAAF9 DNM1P51 DOCK1 DOCK7 DST EFNB2 EML1
ENAH EPB41L4A EPHA4 FAM241A FAT4 FBXL7 FERMT2 FRK FSIP2 FZD3 FZD4 GLI3 GTF2I HECW2 HIP1 HOOK3 HSPG2 IFT81 IL17RD INTU ITIH1 ITSN1 IYD JCAD KALRN
KANK2 KATNAL1 KCNV1 KIF1B KIF21A LAMA4 LAMB1 LAMC1 LIPG LRIG2 LRP6 LRRN1 MACF1 MAGI1 MAP2 MAP3K12 MCAM MEGF10 MPDZ MST1 MTCL2 MYEF2 MYH10 NADK2 NAV2
NCKAP1 NEO1 NFIA NFIB NHSL1 NREP NYNRIN ODF2L OTX2 PALMD PCM1 PCNX4 PDGFRB PGAP1 PHLDB1 PLEKHA5 PLEKHG1 PLXNA2 POGZ POU3F3 PTBP2 PTPN21 PTPRB PTPRD PTPRG
PTPRK PTPRM PTPRS PXDN QKI RBFOX2 RBSN RCN2 RDH16 REV3L ROBO4 RPAP2 RUNX1T1 SACS SAMD4A SASH1 SBF2 SEPTIN11 SETBP1 SH3PXD2A SHROOM3 SIK2 SLC26A7 SLC27A5 SLIT2
SMARCAD1 SNCAIP SORBS2 SOX5 SPAG9 SPTBN1 STOX2 SYNE2 TANC2 TAOK1 TCF4 TEAD1 TEX9 TIA1 TIGD1 TJP1 TMEM106B TMEM182 TMEM47 TMEM98 TNKS TNPO1 TNRC6A TNS2 TOP2B
TP53BP1 TRIM2 TSHR TSPAN18 UGGT2 VANGL2 VWF WDFY3 WFIKKN1 WTIP ZBTB20 ZFPM2 ZFYVE9 ZHX3 ZNF124 ZNF280D ZNF445 ZNF462 ZNF519 ZNF521 ZNF532 ZNF618 ZNF704 ZNF814 ZYG11B
